16397240-Table1a
Homo sapiens, Harmonizome dataset GeneSigDB Published Gene Signatures

Study: PMID:16397240
Link: http://genesigdb.org/genesigdb/signaturedetail.jsp?signatureId=16397240-Table1a
Set type: PubMedID
Association: gene-PubMedID associations by PubMedID of publication reporting gene signature
Measurement: association by data aggregation

Genes (9):
- CD93 (CD93 molecule)
- TACSTD2 (tumor associated calcium signal transducer 2)
- CXCL10 (C-X-C motif chemokine ligand 10)
- MED12L (mediator complex subunit 12L)
- MYCN (MYCN proto-oncogene, bHLH transcription factor)
- FABP7 (fatty acid binding protein 7)
- CLN3 (CLN3 lysosomal/endosomal transmembrane protein, battenin)
- SLC34A1 (solute carrier family 34 member 1)
- PHLDA1 (pleckstrin homology like domain family A member 1)
